Organism: Xenopus tropicalis
Source: Gene Ontology annotations
Aspect: molecular function
Evidence codes: IBA biological aspect of ancestor; IEA electronic annotation

Genes annotated directly (2):
- hemk1 (HemK methyltransferase family member 1): enables, IBA
- hemk2 (HemK methyltransferase 2, ETF1 glutamine and histone H4 lysine): enables, IEA

Further genes annotated to more specific terms (1):
- fbl (fibrillarin)

GO term: protein-glutamine N-methyltransferase activity
Catalysis of the reaction: L-glutaminyl-[protein] + S-adenosyl-L-methionine = N(5)-methyl-L-glutaminyl-[protein] + S-adenosyl-L-homocysteine + H+.
Identifier: GO:0036009
Synonyms: protein glutamine N-methylase activity; protein glutamine N-methyltransferase activity
Parent terms: is a N-methyltransferase activity; is a protein methyltransferase activity; is a S-adenosylmethionine-dependent methyltransferase activity
Child terms with annotated genes: peptide chain release factor N(5)-glutamine methyltransferase activity (1); histone H2AQ104 methyltransferase activity (1)
